# thiol-dependent ubiquitin-specific protease activity

Organism: Homo sapiens
Source: miEAA, miRPathDB GO Molecular function mature

microRNAs (1):
- hsa-miR-877-5p
